# Murray Valley encephalitis virus NS3

Organism: Homo sapiens
Source: Enrichr library Virus-Host PPI P-HIPSTer 2020
Set type: human proteins that interact, or are predicted to interact, with a virus or viral protein
Resource: http://phipster.org/

Genes (33):
SPINT2, BRCA1, PAPLN, TFPI, SPINT3, APP, NCK1, SPINT1, STAT1, EP300, CSNK2A1, YWHAQ, BAG3, APLP2, COL28A1, AMBP, UBC, COL6A3, GRB2, WFIKKN2, WFIKKN1, CRK, WFDC8, EPPIN, YWHAZ,
TFPI2, YWHAG, FN1, STAT3, LYN, COL7A1, ATM, FYN
